PI3K-Akt signaling pathway (part 2 of 2)
Homo sapiens, miEAA, KEGG mature

microRNAs, continued:
hsa-miR-367-5p, hsa-miR-6816-3p, hsa-miR-5195-5p, hsa-miR-548y, hsa-miR-302e, hsa-miR-3152-3p, hsa-miR-4658, hsa-miR-548l, hsa-miR-6812-5p, hsa-miR-135a-5p, hsa-miR-448, hsa-miR-99b-3p, hsa-miR-1226-5p, hsa-miR-578, hsa-miR-328-5p, hsa-miR-3612, hsa-miR-6860, hsa-miR-6827-3p, hsa-miR-181c-5p, hsa-miR-7849-3p, hsa-miR-5692c, hsa-miR-1271-5p, hsa-miR-556-3p, hsa-miR-7973, hsa-miR-4668-5p,
hsa-miR-3192-5p, hsa-miR-1207-3p, hsa-miR-142-5p, hsa-miR-6819-3p, hsa-miR-3972, hsa-miR-758-3p, hsa-miR-519e-3p, hsa-miR-144-3p, hsa-miR-675-5p, hsa-miR-6846-5p, hsa-miR-4727-5p, hsa-miR-5582-5p, hsa-miR-4708-5p, hsa-miR-548b-3p, hsa-miR-4685-3p, hsa-miR-1225-3p, hsa-miR-92a-3p, hsa-miR-7855-5p, hsa-miR-486-3p, hsa-miR-5094, hsa-miR-6730-3p, hsa-miR-520f-3p, hsa-miR-6848-3p, hsa-miR-32-3p, hsa-miR-520c-5p,
hsa-miR-626, hsa-miR-519b-3p, hsa-miR-6769a-5p, hsa-miR-1297, hsa-miR-924, hsa-miR-3153, hsa-miR-499a-5p, hsa-miR-708-5p, hsa-miR-3689d, hsa-miR-4638-5p, hsa-miR-4672, hsa-miR-548as-5p, hsa-miR-6845-5p, hsa-miR-10b-3p, hsa-miR-572, hsa-miR-5581-5p, hsa-miR-323b-3p, hsa-miR-1179, hsa-miR-6134, hsa-miR-6736-3p, hsa-miR-3678-3p, hsa-miR-548p, hsa-miR-3606-5p, hsa-miR-497-3p, hsa-miR-8055,
hsa-miR-6853-3p, hsa-miR-6803-5p, hsa-miR-4700-3p, hsa-miR-27b-5p, hsa-miR-525-5p, hsa-miR-411-5p, hsa-miR-4306, hsa-miR-100-5p, hsa-miR-376b-3p, hsa-miR-4524b-5p, hsa-miR-5696, hsa-miR-425-5p, hsa-miR-331-3p, hsa-miR-6830-3p, hsa-miR-580-3p, hsa-miR-6783-3p, hsa-miR-4740-3p, hsa-miR-6790-5p, hsa-miR-3940-5p, hsa-miR-3189-3p, hsa-miR-299-3p, hsa-miR-7-2-3p, hsa-miR-181b-5p, hsa-miR-4284, hsa-miR-598-5p,
hsa-miR-152-3p, hsa-miR-1343-3p, hsa-miR-6820-5p, hsa-miR-6071, hsa-miR-642b-3p, hsa-miR-676-5p, hsa-miR-4295, hsa-miR-193b-5p, hsa-miR-4508, hsa-miR-5571-5p, hsa-miR-4801, hsa-miR-4318, hsa-miR-4723-5p, hsa-miR-5186, hsa-miR-6888-3p, hsa-miR-197-5p, hsa-miR-6849-3p, hsa-miR-200c-3p, hsa-miR-6771-3p, hsa-miR-1270, hsa-miR-106b-5p, hsa-miR-4786-5p, hsa-miR-1237-3p, hsa-miR-6503-3p, hsa-miR-4470,
hsa-miR-6804-3p, hsa-miR-558, hsa-miR-4269, hsa-miR-128-2-5p, hsa-miR-652-3p, hsa-miR-4418, hsa-miR-371b-3p, hsa-miR-7847-3p, hsa-miR-3659, hsa-miR-513b-5p, hsa-miR-6752-3p, hsa-miR-6748-3p, hsa-miR-6798-3p, hsa-miR-7515, hsa-miR-5195-3p, hsa-miR-378d, hsa-miR-5007-3p, hsa-miR-451a, hsa-miR-941, hsa-miR-4496, hsa-miR-664a-5p, hsa-miR-9-5p, hsa-miR-7156-5p, hsa-miR-1206, hsa-miR-516b-5p,
hsa-miR-125b-5p, hsa-miR-634, hsa-miR-140-5p, hsa-miR-4742-3p, hsa-miR-2115-5p, hsa-miR-548a-5p, hsa-miR-1262, hsa-miR-517-5p, hsa-miR-30c-2-3p, hsa-miR-6806-5p, hsa-miR-5196-3p, hsa-miR-4276, hsa-miR-583, hsa-miR-647, hsa-miR-520e-3p, hsa-miR-4797-5p, hsa-miR-4474-5p, hsa-miR-6866-5p, hsa-miR-2053, hsa-miR-6757-5p, hsa-miR-483-3p, hsa-miR-34a-3p, hsa-miR-342-5p, hsa-miR-195-3p, hsa-miR-6857-3p,
hsa-miR-764, hsa-miR-6718-5p, hsa-miR-4480, hsa-miR-224-5p, hsa-miR-4256, hsa-miR-548f-3p, hsa-miR-6861-3p, hsa-miR-4779, hsa-miR-4999-5p, hsa-miR-6777-3p, hsa-miR-7703, hsa-miR-3157-3p, hsa-miR-302b-5p, hsa-miR-345-5p, hsa-miR-3136-3p, hsa-miR-18b-5p, hsa-miR-4756-5p, hsa-miR-6074, hsa-miR-154-3p, hsa-miR-6805-3p, hsa-miR-6862-5p, hsa-miR-6727-3p, hsa-miR-8067, hsa-miR-548k, hsa-miR-508-5p,
hsa-miR-1296-3p, hsa-miR-595, hsa-miR-613, hsa-miR-4678, hsa-miR-4524a-5p, hsa-miR-135b-5p, hsa-let-7a-5p, hsa-miR-4320, hsa-miR-5007-5p, hsa-miR-6800-3p, hsa-miR-1226-3p, hsa-miR-7852-3p, hsa-miR-371b-5p, hsa-miR-4436b-5p, hsa-miR-3617-5p, hsa-miR-5000-3p, hsa-miR-5000-5p, hsa-miR-1293, hsa-miR-1185-2-3p, hsa-miR-520a-5p, hsa-miR-920, hsa-miR-509-5p, hsa-miR-195-5p, hsa-miR-3119, hsa-miR-631,
hsa-miR-139-5p, hsa-miR-4676-3p, hsa-miR-9500, hsa-miR-6760-3p, hsa-miR-6798-5p, hsa-miR-4494, hsa-miR-4731-3p, hsa-miR-5571-3p, hsa-miR-6828-3p, hsa-miR-214-5p, hsa-miR-3679-5p, hsa-miR-4782-5p, hsa-miR-4737, hsa-miR-655-3p, hsa-miR-3154, hsa-miR-4712-5p, hsa-miR-4757-3p, hsa-miR-139-3p, hsa-miR-365a-3p, hsa-miR-1276, hsa-miR-211-5p, hsa-miR-27b-3p, hsa-miR-30b-3p, hsa-miR-6780b-3p, hsa-miR-548ay-3p,
hsa-miR-4804-3p, hsa-miR-524-5p, hsa-miR-4488, hsa-miR-1199-3p, hsa-miR-514b-3p, hsa-miR-544b, hsa-miR-4504, hsa-miR-3658, hsa-miR-4804-5p, hsa-miR-4495, hsa-miR-1302, hsa-miR-5698, hsa-miR-5579-5p, hsa-miR-6787-3p, hsa-miR-4687-5p, hsa-miR-875-3p, hsa-miR-4469, hsa-miR-7706, hsa-miR-575, hsa-miR-1273h-5p, hsa-miR-4701-3p, hsa-miR-508-3p, hsa-miR-138-2-3p, hsa-miR-376a-3p, hsa-miR-520h,
hsa-miR-570-5p, hsa-miR-6855-3p, hsa-miR-3609, hsa-miR-4772-5p, hsa-miR-6768-3p, hsa-miR-4468, hsa-miR-30c-1-3p, hsa-miR-548w, hsa-miR-4747-5p, hsa-miR-24-2-5p, hsa-miR-3130-5p, hsa-miR-95-5p, hsa-miR-302d-5p, hsa-miR-576-3p, hsa-miR-384, hsa-miR-92a-1-5p, hsa-miR-3144-3p, hsa-miR-133a-5p, hsa-miR-6862-3p, hsa-miR-4802-5p, hsa-miR-1228-5p, hsa-miR-4734, hsa-miR-619-3p, hsa-miR-7-1-3p, hsa-miR-548ay-5p,
hsa-miR-4642, hsa-miR-6780b-5p, hsa-miR-1253, hsa-miR-455-5p, hsa-miR-3976, hsa-miR-6857-5p, hsa-miR-539-3p, hsa-miR-1255a, hsa-miR-125b-1-3p, hsa-miR-3124-3p, hsa-miR-4697-5p, hsa-let-7f-5p, hsa-miR-1915-5p, hsa-miR-4770, hsa-miR-621, hsa-miR-4676-5p, hsa-miR-6810-3p, hsa-miR-490-5p, hsa-miR-183-5p, hsa-miR-130b-5p, hsa-miR-6756-5p, hsa-miR-93-5p, hsa-miR-185-3p, hsa-miR-4472, hsa-miR-424-5p,
hsa-miR-1247-3p, hsa-miR-3158-5p, hsa-miR-7845-5p, hsa-miR-505-3p, hsa-miR-6738-5p, hsa-miR-1908-5p, hsa-miR-4758-3p, hsa-miR-3158-3p, hsa-miR-2052, hsa-miR-93-3p, hsa-miR-301b-5p, hsa-miR-548j-5p, hsa-miR-6843-3p, hsa-miR-874-5p, hsa-miR-873-3p, hsa-miR-3678-5p, hsa-miR-6750-5p, hsa-miR-216b-5p, hsa-miR-4677-5p, hsa-miR-1322, hsa-miR-496, hsa-miR-6866-3p, hsa-miR-503-3p, hsa-miR-466, hsa-miR-6769b-3p,
hsa-miR-19b-3p, hsa-miR-4643, hsa-miR-6879-5p, hsa-miR-203a-5p, hsa-miR-527, hsa-miR-944, hsa-miR-492, hsa-miR-378j, hsa-miR-6838-5p, hsa-miR-3150a-3p, hsa-miR-329-3p, hsa-miR-4301, hsa-miR-4423-3p, hsa-miR-4514, hsa-miR-661, hsa-miR-6861-5p, hsa-miR-3937, hsa-miR-4666b, hsa-miR-6754-5p, hsa-miR-5579-3p, hsa-miR-3138, hsa-miR-4299, hsa-miR-6817-3p, hsa-miR-6515-3p, hsa-miR-6508-3p,
hsa-miR-6855-5p, hsa-miR-1278, hsa-miR-375-3p, hsa-miR-15a-5p, hsa-miR-6847-5p, hsa-miR-4787-3p, hsa-miR-4762-3p, hsa-miR-3136-5p, hsa-miR-29b-1-5p, hsa-miR-7843-3p, hsa-miR-4302, hsa-miR-7154-5p, hsa-miR-3187-5p, hsa-miR-331-5p, hsa-miR-6509-3p, hsa-miR-518a-5p, hsa-miR-4509, hsa-miR-891b, hsa-miR-3149, hsa-miR-3171, hsa-miR-651-3p, hsa-miR-4529-5p, hsa-miR-1207-5p, hsa-miR-518c-3p, hsa-miR-6852-5p,
hsa-miR-548h-5p, hsa-miR-6758-3p, hsa-miR-7150, hsa-miR-548ak, hsa-miR-6503-5p, hsa-miR-367-3p, hsa-miR-6867-3p, hsa-miR-652-5p, hsa-miR-4691-5p, hsa-miR-196a-5p, hsa-miR-188-5p, hsa-miR-6512-5p, hsa-miR-765, hsa-miR-4716-3p, hsa-miR-559, hsa-miR-665, hsa-miR-6755-3p, hsa-miR-3529-3p, hsa-miR-2467-3p, hsa-miR-3688-3p, hsa-miR-518c-5p, hsa-miR-6833-3p, hsa-miR-361-5p, hsa-miR-6882-5p, hsa-miR-145-3p,
hsa-miR-7111-3p, hsa-miR-196b-5p, hsa-miR-4437, hsa-miR-1183, hsa-miR-548ae-3p, hsa-miR-4510, hsa-miR-548ar-5p, hsa-miR-1271-3p, hsa-miR-3134, hsa-miR-5192, hsa-miR-9-3p, hsa-miR-302a-5p, hsa-miR-3135b, hsa-miR-892c-5p, hsa-miR-6804-5p, hsa-miR-1199-5p, hsa-miR-939-3p, hsa-miR-1279, hsa-miR-1283, hsa-miR-6801-5p, hsa-miR-190a-3p, hsa-miR-7978, hsa-miR-6831-5p, hsa-miR-4458, hsa-miR-637,
hsa-miR-141-5p, hsa-miR-330-5p, hsa-miR-6780a-3p, hsa-miR-4707-5p, hsa-miR-3120-5p, hsa-miR-3675-5p, hsa-miR-20b-3p, hsa-miR-501-5p, hsa-miR-144-5p, hsa-miR-548aj-5p, hsa-miR-3911, hsa-miR-4422, hsa-miR-4742-5p, hsa-miR-4478, hsa-miR-200c-5p, hsa-miR-1266-5p, hsa-miR-8077, hsa-miR-6507-5p, hsa-miR-20b-5p, hsa-miR-1-3p, hsa-miR-3120-3p, hsa-miR-1260b, hsa-miR-8081, hsa-miR-6786-3p, hsa-miR-3613-5p,
hsa-miR-148b-5p, hsa-miR-4659b-3p, hsa-miR-4272, hsa-miR-3619-3p, hsa-miR-1298-3p, hsa-miR-7856-5p, hsa-miR-597-3p, hsa-miR-6729-3p, hsa-miR-5581-3p, hsa-miR-147a, hsa-miR-4755-3p, hsa-miR-98-3p, hsa-miR-202-3p, hsa-miR-224-3p, hsa-miR-422a, hsa-miR-6081, hsa-miR-450a-2-3p, hsa-miR-6783-5p, hsa-miR-4711-5p, hsa-miR-3180-5p, hsa-miR-4731-5p, hsa-miR-3910, hsa-miR-510-5p, hsa-miR-10a-3p, hsa-miR-3162-5p,
hsa-miR-3188, hsa-miR-454-3p, hsa-miR-365b-3p, hsa-miR-23a-5p, hsa-miR-323b-5p, hsa-miR-7113-5p, hsa-miR-124-5p, hsa-miR-378f, hsa-miR-548au-3p, hsa-miR-3616-5p, hsa-miR-3682-3p, hsa-let-7c-5p, hsa-miR-6828-5p, hsa-miR-137-3p, hsa-miR-4688, hsa-miR-4798-3p, hsa-miR-548ab, hsa-miR-3660, hsa-miR-4704-5p, hsa-miR-29b-2-5p, hsa-miR-6768-5p, hsa-miR-6130, hsa-miR-29c-5p, hsa-miR-4438, hsa-miR-5003-5p,
hsa-miR-4262, hsa-miR-378e, hsa-miR-6078, hsa-miR-148a-5p, hsa-miR-509-3p, hsa-miR-28-3p, hsa-miR-892a, hsa-miR-1908-3p, hsa-miR-186-3p, hsa-miR-29c-3p, hsa-miR-3978, hsa-miR-3617-3p, hsa-miR-3681-3p, hsa-miR-628-3p, hsa-miR-6871-3p, hsa-miR-4275, hsa-miR-4521, hsa-miR-4660, hsa-miR-297, hsa-miR-3940-3p, hsa-miR-4799-3p, hsa-miR-203a-3p, hsa-miR-6751-5p, hsa-miR-6819-5p, hsa-miR-4664-5p,
hsa-miR-4740-5p, hsa-miR-4677-3p, hsa-miR-7153-3p, hsa-miR-6793-5p, hsa-miR-208b-5p, hsa-miR-5187-5p, hsa-miR-8063, hsa-miR-143-3p, hsa-miR-6516-5p, hsa-miR-548c-3p, hsa-miR-6749-3p, hsa-miR-5692a, hsa-miR-5591-3p, hsa-miR-1277-3p, hsa-miR-630, hsa-miR-29a-3p, hsa-miR-632, hsa-miR-3619-5p, hsa-miR-615-5p, hsa-miR-568, hsa-miR-6890-5p, hsa-miR-4481, hsa-miR-4638-3p, hsa-miR-5572, hsa-miR-23a-3p,
hsa-miR-522-3p, hsa-miR-6069, hsa-miR-5088-5p, hsa-miR-3680-3p, hsa-miR-4726-3p, hsa-miR-6741-3p, hsa-miR-8485, hsa-miR-3178, hsa-miR-4310, hsa-miR-5001-5p, hsa-miR-6165, hsa-miR-4659a-3p, hsa-miR-5584-5p, hsa-miR-3916, hsa-miR-6089, hsa-miR-6834-5p, hsa-miR-6888-5p, hsa-miR-4692, hsa-miR-485-3p, hsa-miR-7-5p, hsa-miR-4732-5p, hsa-miR-511-5p, hsa-miR-1470, hsa-miR-4464, hsa-miR-7702,
hsa-miR-5194, hsa-miR-132-5p, hsa-miR-4654, hsa-miR-548ac, hsa-miR-4767, hsa-miR-3170, hsa-miR-4646-3p, hsa-miR-1193, hsa-miR-660-5p, hsa-miR-515-5p, hsa-miR-6805-5p, hsa-miR-2114-5p, hsa-miR-4261, hsa-miR-182-3p, hsa-miR-7110-5p, hsa-miR-1304-3p, hsa-miR-1224-3p, hsa-miR-6809-3p, hsa-miR-6736-5p, hsa-miR-6836-3p, hsa-miR-550a-5p, hsa-miR-33a-3p, hsa-miR-4633-3p, hsa-miR-5087, hsa-let-7e-5p,
hsa-miR-942-3p, hsa-miR-513c-3p, hsa-miR-1234-3p, hsa-miR-449a, hsa-miR-7844-5p, hsa-miR-638, hsa-miR-4297, hsa-miR-579-3p, hsa-miR-6769b-5p, hsa-miR-3132, hsa-miR-4673, hsa-miR-4525, hsa-miR-504-5p, hsa-miR-101-5p, hsa-miR-4424, hsa-miR-1268a, hsa-miR-1249-3p, hsa-miR-378i, hsa-miR-4791, hsa-miR-548g-3p, hsa-miR-563, hsa-let-7f-2-3p, hsa-miR-33a-5p, hsa-miR-4662a-5p, hsa-miR-4803,
hsa-miR-1185-1-3p, hsa-miR-4790-3p, hsa-miR-149-3p, hsa-miR-4669, hsa-miR-1233-5p, hsa-miR-409-3p, hsa-miR-6766-5p, hsa-miR-6874-5p, hsa-miR-4518, hsa-miR-3663-3p, hsa-miR-199a-3p, hsa-miR-3161, hsa-miR-6753-5p, hsa-miR-365a-5p, hsa-miR-129-1-3p, hsa-miR-377-5p, hsa-miR-181a-5p, hsa-miR-548bb-5p, hsa-miR-3184-5p, hsa-miR-3652, hsa-miR-6515-5p, hsa-miR-548ba, hsa-miR-1321, hsa-miR-329-5p, hsa-miR-4471,
hsa-miR-4652-3p, hsa-miR-8075, hsa-miR-4486, hsa-miR-3689c, hsa-miR-4506, hsa-miR-3185, hsa-miR-520b-3p, hsa-miR-4694-3p, hsa-miR-4757-5p, hsa-miR-3173-3p, hsa-miR-6815-5p, hsa-miR-15a-3p, hsa-miR-6126, hsa-miR-5693, hsa-miR-548m, hsa-miR-6858-5p, hsa-miR-940, hsa-miR-125a-3p, hsa-miR-576-5p, hsa-miR-6802-3p, hsa-miR-374c-5p, hsa-miR-607, hsa-miR-6803-3p, hsa-miR-4750-3p, hsa-miR-4793-5p,
hsa-miR-3140-3p, hsa-miR-6787-5p, hsa-miR-6839-5p, hsa-miR-7159-5p, hsa-miR-4511, hsa-miR-598-3p, hsa-miR-488-5p, hsa-miR-378h, hsa-miR-582-5p, hsa-miR-520d-5p, hsa-miR-6760-5p, hsa-miR-653-5p, hsa-miR-3922-5p, hsa-miR-5008-5p, hsa-miR-6870-5p, hsa-miR-153-3p, hsa-miR-518f-5p, hsa-miR-4435, hsa-miR-548o-3p, hsa-miR-4709-3p, hsa-miR-320a-3p, hsa-miR-27a-5p, hsa-miR-5197-3p, hsa-miR-151a-3p, hsa-miR-4720-5p,
hsa-miR-3692-3p, hsa-miR-500a-5p, hsa-miR-550a-3-5p, hsa-miR-4756-3p, hsa-miR-4455, hsa-miR-3175, hsa-miR-6770-3p, hsa-miR-1244, hsa-miR-4683, hsa-miR-4774-5p, hsa-miR-7160-5p, hsa-miR-372-5p, hsa-miR-4520-3p, hsa-miR-6878-5p, hsa-miR-1260a, hsa-miR-6765-5p, hsa-miR-6720-5p, hsa-miR-4282, hsa-miR-6733-5p, hsa-miR-210-3p, hsa-miR-133a-3p, hsa-miR-6871-5p, hsa-miR-6733-3p, hsa-miR-142-3p, hsa-miR-498-5p,
hsa-miR-4738-5p, hsa-miR-4661-3p, hsa-miR-4537, hsa-miR-3127-5p, hsa-miR-4482-3p, hsa-miR-362-5p, hsa-miR-7704, hsa-miR-526a-5p, hsa-miR-4686, hsa-miR-1228-3p, hsa-miR-548bb-3p, hsa-miR-431-5p, hsa-miR-7705, hsa-miR-7854-3p, hsa-miR-4653-3p, hsa-miR-100-3p, hsa-miR-5589-3p, hsa-miR-4697-3p, hsa-miR-6841-3p, hsa-let-7b-3p, hsa-miR-7158-3p, hsa-miR-19b-1-5p, hsa-miR-3923, hsa-miR-1912-3p, hsa-miR-105-5p,
hsa-miR-4714-5p, hsa-miR-4705, hsa-miR-4329, hsa-miR-1272, hsa-miR-3663-5p, hsa-miR-7113-3p, hsa-miR-7107-3p, hsa-miR-6826-5p, hsa-miR-6848-5p, hsa-miR-487a-3p, hsa-miR-6077, hsa-miR-4433b-3p, hsa-miR-875-5p, hsa-miR-520c-3p, hsa-miR-5685, hsa-miR-8087, hsa-miR-6811-5p, hsa-miR-4800-5p, hsa-miR-891a-5p, hsa-miR-514b-5p, hsa-miR-301b-3p, hsa-miR-1227-3p, hsa-miR-495-5p, hsa-miR-555, hsa-miR-3616-3p,
hsa-miR-8082, hsa-miR-218-1-3p, hsa-miR-671-5p, hsa-miR-608, hsa-miR-6844, hsa-miR-320c, hsa-miR-642a-5p, hsa-miR-148a-3p, hsa-miR-6775-5p, hsa-miR-7107-5p, hsa-miR-485-5p, hsa-miR-6737-5p, hsa-miR-15b-3p, hsa-miR-601, hsa-miR-217-5p, hsa-miR-106a-5p, hsa-miR-6735-3p, hsa-miR-612, hsa-miR-4732-3p, hsa-miR-34c-5p, hsa-miR-4450, hsa-miR-1299, hsa-miR-8054, hsa-miR-548b-5p, hsa-miR-1909-3p,
hsa-miR-4307, hsa-miR-370-3p, hsa-miR-6873-5p, hsa-miR-4531, hsa-miR-7155-3p, hsa-miR-640, hsa-miR-6773-3p, hsa-miR-6073, hsa-miR-7114-5p, hsa-miR-7853-5p, hsa-miR-3664-3p, hsa-miR-7106-5p, hsa-miR-4719, hsa-miR-219b-3p, hsa-miR-4325, hsa-miR-4771, hsa-miR-5580-3p, hsa-miR-3606-3p, hsa-miR-766-5p, hsa-miR-625-5p, hsa-miR-6829-3p, hsa-miR-411-3p, hsa-miR-4311, hsa-miR-5680, hsa-miR-593-3p,
hsa-miR-4796-3p, hsa-miR-20a-5p, hsa-miR-449b-5p, hsa-miR-298, hsa-miR-26a-2-3p, hsa-miR-543, hsa-miR-519a-3p, hsa-miR-4526, hsa-miR-519b-5p, hsa-miR-532-3p, hsa-miR-6731-5p, hsa-miR-584-5p, hsa-miR-92b-5p, hsa-miR-519e-5p, hsa-miR-597-5p, hsa-miR-151a-5p, hsa-miR-3666, hsa-miR-3914, hsa-miR-4268, hsa-miR-3684, hsa-miR-4460, hsa-miR-548z, hsa-miR-4257, hsa-miR-4707-3p, hsa-miR-6514-3p,
hsa-miR-106a-3p, hsa-miR-618, hsa-miR-6742-3p, hsa-miR-22-5p, hsa-miR-182-5p, hsa-miR-4446-3p, hsa-miR-519a-5p, hsa-miR-4265, hsa-miR-762, hsa-miR-5047, hsa-miR-2278, hsa-miR-4534, hsa-miR-148b-3p, hsa-miR-890, hsa-miR-3679-3p, hsa-miR-208a-3p, hsa-miR-892c-3p, hsa-miR-30e-5p, hsa-miR-1243, hsa-miR-3191-3p, hsa-miR-92a-2-5p, hsa-miR-200a-5p, hsa-miR-509-3-5p, hsa-miR-1288-5p, hsa-miR-548au-5p,
hsa-miR-622, hsa-let-7i-5p, hsa-miR-6790-3p, hsa-miR-223-3p, hsa-miR-4762-5p, hsa-miR-6791-5p, hsa-miR-338-5p, hsa-miR-6729-5p, hsa-miR-4690-3p, hsa-miR-761, hsa-miR-623, hsa-miR-574-3p, hsa-miR-4539, hsa-miR-493-5p, hsa-miR-1266-3p, hsa-miR-4292, hsa-miR-16-1-3p, hsa-miR-6086, hsa-miR-3661, hsa-miR-141-3p, hsa-miR-5585-3p, hsa-miR-4316, hsa-miR-4503, hsa-miR-4428, hsa-miR-4776-3p,
hsa-let-7a-2-3p, hsa-miR-371a-3p, hsa-miR-33b-3p, hsa-let-7b-5p, hsa-miR-591, hsa-miR-5197-5p, hsa-miR-518d-5p, hsa-miR-3657, hsa-miR-744-3p, hsa-miR-4720-3p, hsa-miR-542-3p, hsa-miR-4500, hsa-miR-3927-3p, hsa-miR-6822-5p, hsa-miR-6784-3p, hsa-miR-5688, hsa-miR-8069, hsa-miR-7843-5p, hsa-miR-216a-3p, hsa-miR-122b-5p, hsa-miR-6755-5p, hsa-miR-6873-3p, hsa-miR-6765-3p, hsa-miR-5089-5p, hsa-miR-3622a-3p,
hsa-miR-4326, hsa-miR-4482-5p, hsa-miR-4477a, hsa-miR-8065, hsa-miR-5193, hsa-miR-6743-5p, hsa-miR-4703-3p, hsa-miR-5700, hsa-miR-3155a, hsa-miR-557, hsa-miR-205-5p, hsa-let-7f-1-3p, hsa-miR-129-5p, hsa-miR-219a-5p, hsa-miR-6742-5p, hsa-miR-571, hsa-miR-4279, hsa-miR-1305, hsa-miR-877-3p, hsa-miR-6814-5p, hsa-miR-4255, hsa-miR-107, hsa-miR-6794-3p, hsa-miR-1277-5p, hsa-miR-520d-3p,
hsa-miR-6879-3p, hsa-miR-4322, hsa-miR-4760-3p, hsa-miR-3662, hsa-miR-1972, hsa-miR-6875-5p, hsa-miR-5682, hsa-miR-548f-5p, hsa-miR-4489, hsa-miR-6756-3p, hsa-miR-6838-3p, hsa-miR-4436b-3p, hsa-miR-4309, hsa-miR-6782-3p, hsa-miR-548aq-5p, hsa-miR-6720-3p, hsa-miR-519c-5p, hsa-miR-6747-5p, hsa-miR-8056, hsa-miR-483-5p, hsa-miR-6726-3p, hsa-miR-26a-5p, hsa-miR-615-3p, hsa-miR-4695-5p, hsa-miR-659-3p,
hsa-miR-6872-3p, hsa-miR-125b-2-3p, hsa-miR-488-3p, hsa-miR-1255b-5p, hsa-miR-6817-5p, hsa-miR-4723-3p, hsa-miR-3137, hsa-miR-6510-5p, hsa-miR-5587-5p, hsa-miR-381-3p, hsa-miR-3189-5p, hsa-miR-587, hsa-miR-1915-3p, hsa-miR-6779-5p, hsa-miR-4653-5p, hsa-miR-196b-3p, hsa-miR-374a-5p, hsa-miR-4671-3p, hsa-miR-2116-3p, hsa-miR-1185-5p, hsa-miR-15b-5p, hsa-miR-8085, hsa-miR-3622b-5p, hsa-miR-4667-3p, hsa-miR-3145-5p,
hsa-miR-888-3p, hsa-miR-654-3p, hsa-miR-708-3p, hsa-miR-516a-5p, hsa-miR-1275, hsa-miR-6869-5p, hsa-miR-6509-5p, hsa-miR-16-2-3p, hsa-miR-6794-5p, hsa-miR-7156-3p, hsa-miR-544a, hsa-miR-380-3p, hsa-miR-3065-3p, hsa-miR-206, hsa-miR-6740-5p, hsa-miR-6772-3p, hsa-miR-6728-5p, hsa-miR-301a-5p, hsa-miR-1205, hsa-miR-4432, hsa-miR-659-5p, hsa-miR-3122, hsa-miR-24-1-5p, hsa-miR-19b-2-5p, hsa-miR-3163,
hsa-miR-33b-5p, hsa-miR-5011-5p, hsa-miR-4538, hsa-miR-6769a-3p, hsa-miR-4505, hsa-miR-6512-3p, hsa-let-7c-3p, hsa-miR-4768-5p, hsa-miR-2681-3p, hsa-miR-484, hsa-miR-493-3p, hsa-miR-570-3p, hsa-miR-432-5p, hsa-miR-6864-5p, hsa-miR-5589-5p, hsa-miR-4735-5p, hsa-miR-4768-3p, hsa-miR-545-3p, hsa-miR-7160-3p, hsa-miR-10a-5p, hsa-miR-8078, hsa-miR-3187-3p, hsa-miR-138-1-3p, hsa-miR-3133, hsa-miR-4733-3p,
hsa-miR-942-5p, hsa-miR-548q, hsa-miR-153-5p, hsa-miR-548ag, hsa-miR-4448, hsa-miR-3160-3p, hsa-miR-3928-3p, hsa-miR-561-3p, hsa-miR-3613-3p, hsa-miR-499a-3p, hsa-miR-215-5p, hsa-miR-147b-3p, hsa-miR-494-3p, hsa-miR-30c-5p, hsa-miR-1281, hsa-miR-18a-5p, hsa-miR-6893-5p, hsa-miR-4744, hsa-miR-1537-3p, hsa-miR-4693-5p, hsa-miR-1292-3p, hsa-miR-4298, hsa-miR-4680-5p, hsa-miR-6885-3p, hsa-miR-6132,
hsa-miR-6892-3p, hsa-miR-7157-5p
